Set: Clubbed Fingers
Species: Homo sapiens
Database: Enrichr library DisGeNET
Set type: genes associated with a disease
Resource: https://www.disgenet.org

Genes (22):
- SFTPA2 (surfactant protein A2)
- DPP9 (dipeptidyl peptidase 9)
- TERT (telomerase reverse transcriptase)
- RTEL1 (regulator of telomere elongation helicase 1)
- SFTPA1 (surfactant protein A1)
- CFTR (CF transmembrane conductance regulator)
- FAM13A (family with sequence similarity 13 member A)
- CYP2D6 (cytochrome P450 family 2 subfamily D member 6 (gene/pseudogene))
- PSMB8 (proteasome 20S subunit beta 8)
- ATP11A (ATPase phospholipid transporting 11A)
- DSP (desmoplakin)
- SFTPC (surfactant protein C)
- STK11 (serine/threonine kinase 11)
- MUC5B (mucin 5B, oligomeric mucus/gel-forming)
- ABCA3 (ATP binding cassette subfamily A member 3)
- LRBA (LPS responsive beige-like anchor protein)
- SLCO2A1 (solute carrier organic anion transporter family member 2A1)
- TERC (telomerase RNA component)
- STN1 (STN1 subunit of CST complex)
- HPGD (15-hydroxyprostaglandin dehydrogenase)
- PARN (poly(A)-specific ribonuclease)
- PTH1R (parathyroid hormone 1 receptor)
